protein kinase regulator activity (GO:0019887)
Mus musculus, miEAA, GO Annotations indirect mature

microRNAs (26):
mmu-miR-466i-3p mmu-miR-26a-5p mmu-miR-5135 mmu-miR-329-3p mmu-miR-362-3p mmu-miR-298-5p mmu-miR-465a-5p mmu-miR-465b-5p mmu-miR-10a-5p mmu-miR-706 mmu-miR-1199-5p mmu-miR-143-5p mmu-miR-665-3p mmu-miR-151-5p mmu-miR-30e-5p mmu-miR-804 mmu-miR-339-5p mmu-miR-10b-5p mmu-miR-292a-5p mmu-miR-3089-5p mmu-miR-223-3p mmu-miR-1195 mmu-miR-465c-5p mmu-miR-709 mmu-miR-425-5p
mmu-miR-290a-5p
